GO term: establishment or maintenance of transmembrane electrochemical gradient
Species: Dictyostelium discoideum
Database: Gene Ontology annotations
Description: The directed movement of ions to establish or maintain an electrochemical gradient across a membrane by means of some agent such as a transporter or pore.
Identifier: GO:0010248
Parent terms: is a monoatomic ion transmembrane transport
Aspect: biological process
Evidence codes: IEA electronic annotation

Genes annotated directly (1):
- DDB_G0267924 (Na+/K+ ATPase): involved in, IEA
